Organism: Mus musculus
Source: Alliance of Genome Resources curated wild-type expression (part 2 of 2)
Aspect: anatomical structure
Further genes annotated only to more specific terms: 3506

Genes expressed here, continued:
- Abl1: (TS22, RNA in situ) PMID:14681479
- Gmps: (TS22, RNA in situ) PMID:14681479
- Tle5: (TS22, RNA in situ) PMID:14681479
- Tubb2b: (TS28, RT-PCR) PMID:26105993
- Nelfa: (TS28, northern) PMID:10409432
- Iars2: (TS22, RNA in situ) PMID:14681479
- D16Ertd472e: (TS22, RNA in situ) PMID:14681479
- Cnih1 (cornichon family AMPA receptor auxiliary protein 1): (TS22, RNA in situ) PMID:14681479
- Tead3: (TS28, northern) PMID:9169843
- Kat8: (TS28, northern) PMID:17517537
- Ak2: (TS22, RNA in situ) PMID:14681479
- Supv3l1: (TS28, knock-in reporter) PMID:19937380; (TS28, western) PMID:19937380
- Ldb1: (TS28, northern) PMID:8918878
- Pde7a: (TS22, RNA in situ) PMID:14681479
- Ift46: (TS28, northern) PMID:17720815
- Ndel1: (TS22, RNA in situ) PMID:14681479
- Ret: (TS28, RT-PCR) PMID:15381279
- Kif5b: (TS22, RNA in situ) PMID:14681479
- Uhmk1: (TS27, northern) PMID:7724523
- Pard6a (par-6 family cell polarity regulator alpha): (TS28, RT-PCR) PMID:15537664
- Wnt10a: (TS28, northern) PMID:8875992
- Stk25: (TS22, RNA in situ) PMID:14681479
- Sox11 (SRY (sex determining region Y)-box 11): (TS22, RNA in situ) PMID:14681479; (TS15, RNA in situ) PMID:9337129; 1 more
- Calm1: (TS22, RNA in situ) PMID:14681479
- Mgst1: (TS22, RNA in situ) PMID:14681479
- Hoxa2: (TS22, RNA in situ) PMID:14681479
- Hpgds: (TS22, RNA in situ) PMID:14681479
- Chrm3: (TS22, RNA in situ) PMID:14681479
- Mettl6: (TS22, RNA in situ) PMID:14681479
- Mif: (TS22, RNA in situ) PMID:14681479
- Pot1b (protection of telomeres 1B): (TS28, RT-PCR) PMID:16839877
- Suox: (TS22, RNA in situ) PMID:14681479
- Ndst2: (TS28, RT-PCR) PMID:11087757
- Eps8l3 (EPS8-like 3): (TS22, RNA in situ) PMID:14681479
- Ivd: (TS22, RNA in situ) PMID:14681479
- Lamc1: (TS22, RNA in situ) PMID:14681479
- Pip5k1a: (TS22, RNA in situ) PMID:14681479
- Zeb2: (TS22, RNA in situ) PMID:14681479
- Prpf40a: (TS22, RNA in situ) PMID:14681479
- Gstm5: (TS22, RNA in situ) PMID:14681479
- Ndufa10: (TS22, RNA in situ) PMID:14681479
- Med14: (TS22, RNA in situ) PMID:14681479
- Cfap298: (TS28, RT-PCR) PMID:12466854
- Hs6st2: (TS22, RNA in situ) PMID:14681479
- Chkb: (TS22, RNA in situ) PMID:14681479
- Impdh2: (TS22, RNA in situ) PMID:14681479
- Dll1: (TS22, RNA in situ) PMID:14681479
- Cox6b1: (TS22, RNA in situ) PMID:14681479
- Rfx7: (TS22, RNA in situ) PMID:14681479
- Ogt: (TS22, RNA in situ) PMID:14681479
- Nampt (nicotinamide phosphoribosyltransferase): (TS22, RNA in situ) PMID:14681479
- Gadd45g: (TS22, RNA in situ) PMID:14681479
- Gabrb2: (TS22, RNA in situ) PMID:14681479; (TS22, RNA in situ) PMID:17953485
- Fat4: (TS28, RT-PCR) PMID:16059920
- Rps5: (TS28, RT-PCR) PMID:12466854
- Galnt3: (TS22, RNA in situ) PMID:14681479
- Ehhadh: (TS22, RNA in situ) PMID:14681479
- Pfkl: (TS22, RNA in situ) PMID:14681479
- Ptprm: (TS22, RNA in situ) PMID:14681479
- Csrp1: (TS22, RNA in situ) PMID:14681479
- Ube3b: (TS22, RNA in situ) PMID:14681479
- E4f1: (TS22, RNA in situ) PMID:14681479
- Gsta4: (TS22, RNA in situ) PMID:14681479
- Acot2: (TS22, RNA in situ) PMID:14681479
- Tprg1l: (TS28, RT-PCR) PMID:18256694
- Rab11fip4 (RAB11 family interacting protein 4 (class II)): (TS28, RT-PCR) PMID:17089410
- Ceacam1: (TS28, RT-PCR) PMID:11284729
- Ppp2ca (protein phosphatase 2 (formerly 2A), catalytic subunit, alpha isoform): (TS22, RNA in situ) PMID:14681479
- Ephb2: (TS22, RNA in situ) PMID:14681479
- Trmt1l (tRNA methyltransferase 1 like): (TS28, northern) PMID:17198746; (TS28, RT-PCR) PMID:17198746
- Cdh20: (TS22, RNA in situ) PMID:14681479
- Nipal3: (TS28, northern) PMID:19738379
- Lap3: (TS22, RNA in situ) PMID:14681479
- Plxna3: (TS22, RNA in situ) PMID:14681479
- Coq7: (TS28, northern) PMID:11585841
- Cask: (TS22, RNA in situ) PMID:14681479
- Mapk6: (TS22, RNA in situ) PMID:14681479; (TS28, northern) PMID:10657254
- Cryaa (crystallin, alpha A): (TS28, RT-PCR) PMID:12466854
- Ttc3: (TS22, RNA in situ) PMID:14681479
- Prim2: (TS22, RNA in situ) PMID:14681479
- Tead2: (TS28, northern) PMID:9169843
- Entpd5 (ectonucleoside triphosphate diphosphohydrolase 5): (TS28, northern) PMID:10506756; (TS28, western) PMID:10506756
- Gtf3c2: (TS22, RNA in situ) PMID:14681479
- Nanog: (TS28, RT-PCR) PMID:15108323
- Pold1: (TS22, RNA in situ) PMID:14681479
- Vdac2: (TS22, RNA in situ) PMID:14681479
- Mtap: (TS22, RNA in situ) PMID:14681479
- Shc1: (TS22, RT-PCR) PMID:21117147; (TS28, RT-PCR) PMID:21117147
- Csnk2a2: (TS22, RNA in situ) PMID:14681479
- Efna5 (ephrin A5): (TS22, RNA in situ) PMID:14681479
- Srpk1: (TS22, RNA in situ) PMID:14681479
- Pdxk: (TS22, RNA in situ) PMID:14681479
- Mdh1: (TS22, RNA in situ) PMID:14681479
- Dgkg: (TS22, RNA in situ) PMID:14681479
- Rhd: (TS28, northern) PMID:10495887
- Ifngr2: (TS28, RT-PCR) PMID:12466854
- Gsto1: (TS22, RNA in situ) PMID:14681479
- Cdc7 (cell division cycle 7): (TS28, northern) PMID:9722556
- Dpf2: (TS22, RNA in situ) PMID:14681479
- Ldha (lactate dehydrogenase A): (TS22, RNA in situ) PMID:14681479
- Sema3c: (TS22, RNA in situ) PMID:14681479
- Dusp10: (TS22, RNA in situ) PMID:14681479
- Psmc3: (TS22, RNA in situ) PMID:14681479
- Syt7: (TS22, RNA in situ) PMID:14681479
- Tmprss2: (TS28, RT-PCR) PMID:16428450
- Bco1: (TS22, RNA in situ) PMID:14681479; (TS28, northern) PMID:11092891
- Arf3: (TS22, RNA in situ) PMID:14681479
- Adcy2 (adenylate cyclase 2): (TS22, RNA in situ) PMID:14681479
- Nf2: (TS22, RNA in situ) PMID:14681479
- Nme6: (TS22, RNA in situ) PMID:14681479
- Hs3st3a1: (TS22, RNA in situ) PMID:14681479
- Asb4: (TS22, RNA in situ) PMID:14681479
- Hsd3b6: (TS22, RNA in situ) PMID:14681479
- Lsamp: (TS22, RNA in situ) PMID:14681479
- Mknk1: (TS22, RNA in situ) PMID:14681479
- Cdh11: (TS22, RNA in situ) PMID:14681479
- Pck2: (TS22, RNA in situ) PMID:14681479
- Pcca: (TS22, RNA in situ) PMID:14681479
- Celf2: (TS27, western) PMID:11158314; (TS22, RNA in situ) PMID:23468433; 1 more
- Smad1: (TS22, RNA in situ) PMID:14681479
- Ndufv3: (TS28, RT-PCR) PMID:12466854
- Lox: (TS22, RNA in situ) PMID:14681479
- Rnf11: (TS22, RNA in situ) PMID:14681479
- Kdr: (TS28, northern) PMID:8034026
- Acd: (TS28, RT-PCR) PMID:15537664
- Nkx2-4: (TS22, RNA in situ) PMID:14681479
- Peg10: (TS28, RT-PCR) PMID:15716091
- Galnt18: (TS22, RNA in situ) PMID:14681479
- Cdk5r1: (TS22, RNA in situ) PMID:14681479
- Ache: (TS22, RNA in situ) PMID:14681479
- Cox4i2: (TS22, RNA in situ) PMID:14681479
- Setd5: (TS22, RNA in situ) PMID:14681479
- Emc9: (TS28, RT-PCR) PMID:11345588
- Dpy19l4: (TS28, northern) PMID:11297529
- Gucy1b1: (TS22, RNA in situ) PMID:14681479
- Tkt (transketolase): (TS22, RNA in situ) PMID:14681479
- F13a1: (TS22, RNA in situ) PMID:14681479
- Acsl1: (TS22, RNA in situ) PMID:14681479
- Osr2: (TS28, RT-PCR) PMID:15670784
- Ngfr: (TS22, RNA in situ) PMID:14681479
- Alx4: (TS22, RNA in situ) PMID:14681479
- Maff: (TS28, RT-PCR) PMID:10409670
- Mreg: (TS28, northern) PMID:15550542
- Cdkn2c: (TS28, northern) PMID:10498883
- Npepps: (TS22, RNA in situ) PMID:14681479
- Arid1b: (TS22, RNA in situ) PMID:14681479
- Zdhhc1: (TS28, RT-PCR) PMID:15537664
- Ap2b1: (TS22, RNA in situ) PMID:14681479
- Cbx2: (TS28, western) PMID:9571155
- Tmod3: (TS22, RNA in situ) PMID:14681479
- Def6: (TS28, northern) PMID:10460589
- Fads1: (TS22, RNA in situ) PMID:14681479
- Actn2 (actinin alpha 2): (TS22, RNA in situ) PMID:14681479
- Gcnt1: (TS22, RNA in situ) PMID:14681479
- Nol3: (TS28, RT-PCR) PMID:15537664
- Psmc5: (TS28, northern) PMID:9173976; (TS28, northern) PMID:8598193
- Has2: (TS22, RNA in situ) PMID:14681479
- Birc5: (TS22, RNA in situ) PMID:14681479
- Gprc5d: (TS28, RT-PCR) PMID:15677768
- Gprc5b: (TS28, RT-PCR) PMID:15677768
- Gnb2: (TS27, RT-PCR) PMID:20186915
- Plau: (TS22, RNA in situ) PMID:14681479
- AI606473: (TS22, RNA in situ) PMID:14681479
- Siah2: (TS28, northern) PMID:8404535
- Pctp: (TS28, RNase protection) PMID:8645232
- Pld1: (TS22, RNA in situ) PMID:14681479
- Ndufb9: (TS22, RNA in situ) PMID:14681479
- Fanca (Fanconi anemia, complementation group A): (TS28, northern) PMID:10936049; (TS28, RT-PCR) PMID:10936049
- Ube2l3: (TS28, northern) PMID:8901595
- Ptprv: (TS28, northern) PMID:15042706
- Pafah1b1: (TS22, RNA in situ) PMID:14681479
- Abcd1: (TS22, RNA in situ) PMID:14681479
- Nit1: (TS28, western) PMID:16864578
- Hey1: (TS28, northern) PMID:10860664
- Lrig1: (TS22, RNA in situ) PMID:14681479
- Aprt: (TS22, RNA in situ) PMID:14681479
- Neo1: (TS22, immunohistochemistry) PMID:16552762; (TS22, RNA in situ) PMID:14681479; 1 more
- Tomm70a: (TS22, RNA in situ) PMID:14681479
- Pip4k2a: (TS22, RNA in situ) PMID:14681479
- Shroom4: (TS28, RT-PCR) PMID:16249884
- P3h4: (TS22, RNA in situ) PMID:14681479
- Csnk2a1: (TS22, RNA in situ) PMID:14681479
- Tac4: (TS28, RT-PCR) PMID:12383518
- Atp5mg: (TS22, RNA in situ) PMID:14681479
- Nmt2: (TS28, northern) PMID:15753093
- Hand1: (TS28, northern) PMID:7671815
- Dct: (TS22, RNA in situ) PMID:14681479
- Tert: (TS27, RNase protection) PMID:9582020; (TS28, RNase protection) PMID:9582020
- Ca15: (TS22, RNA in situ) PMID:14681479
- Lgr4: (TS28, northern) PMID:11401528
- Eif2s2 (eukaryotic translation initiation factor 2 subunit 2 beta): (TS28, northern) PMID:12051830
- Nr5a1 (nuclear receptor subfamily 5, group A, member 1): (TS28, RT-PCR) PMID:18325326
- Cyp1b1 (cytochrome P450, family 1, subfamily b, polypeptide 1): (TS22, RNA in situ) PMID:14681479
- Naip1: (TS28, RT-PCR) PMID:11030753
- Zfp27: (TS28, northern) PMID:3143103
- Atp5f1a: (TS22, RNA in situ) PMID:14681479
- Cdca5: (TS22, RNA in situ) PMID:14681479
- Nabp2: (TS28, RT-PCR) PMID:23459151
- Mapk8ip1: (TS28, northern) PMID:9235893
- Hpn (hepsin): (TS28, RT-PCR) PMID:12744720
- Atp5po: (TS28, RT-PCR) PMID:12466854
- Dld: (TS22, RNA in situ) PMID:14681479
- Stim1: (TS28, western) PMID:18488020
- Esr1 (estrogen receptor 1 (alpha)): (TS22, RNA in situ) PMID:14681479
- Naa15: (TS28, northern) PMID:11297529
- Cpxm1: (TS28, northern) PMID:10073577
- Spast: (TS22, RNA in situ) PMID:14681479
- Blm: (TS28, northern) PMID:9808625
- Jund: (TS22, RNA in situ) PMID:14681479
- Got1: (TS22, RNA in situ) PMID:14681479
- Shc3 (src homology 2 domain-containing transforming protein C3): (TS22, RT-PCR) PMID:21117147; (TS28, RT-PCR) PMID:21117147
- Nfib: (TS22, RNA in situ) PMID:14681479
- Pmel (premelanosome protein): (TS22, RNA in situ) PMID:14681479
- Rnf4: (TS28, northern) PMID:10849425
- Gpam: (TS22, RNA in situ) PMID:14681479
- Fam120b: (TS28, northern) PMID:17595322; (TS28, western) PMID:17595322
- Acaa2: (TS22, RNA in situ) PMID:14681479
- Naip2: (TS28, RT-PCR) PMID:11030753
- Jmjd6: (TS28, RT-PCR) PMID:18564434
- Ly96: (TS28, northern) PMID:10891475
- Heyl: (TS28, northern) PMID:10860664
- Gsn: (TS22, RNA in situ) PMID:14681479
- Veph1: (TS28, RT-PCR) PMID:15388229
- Mtpn: (TS22, RNA in situ) PMID:14681479
- Actc1: (TS22, RNA in situ) PMID:14681479
- Ubr4: (TS22, RNA in situ) PMID:14681479
- Rtn2: (TS22, RNA in situ) PMID:14681479
- Ifitm6: (TS28, RT-PCR) PMID:18505827
- Rxrg: (TS22, RNA in situ) PMID:14681479
- Ndst1: (TS28, RT-PCR) PMID:11087757
- Rras2: (TS28, western) PMID:16980617
- Ica1: (TS28, northern) PMID:8603775; (TS28, RT-PCR) PMID:8603775; 1 more
- Btg3 (BTG anti-proliferation factor 3): (TS22, RNA in situ) PMID:14681479
- Cenph: (TS28, RT-PCR) PMID:10488063
- Kpna2: (TS22, RNA in situ) PMID:14681479
- Gpr101: (TS22, RNA in situ) PMID:14681479
- Drd1: (TS22, RNA in situ) PMID:14681479
- Sox2: (TS28, RT-PCR) PMID:19767420
- Ptpra: (TS23, immunohistochemistry) PMID:8887319; (TS21, RNA in situ) PMID:8887319; 2 more
- Avp: (TS22, RNA in situ) PMID:17953485; (TS22, RNA in situ) PMID:14681479
- Ppp1r11: (TS28, northern) PMID:17342733; (TS28, RT-PCR) PMID:17342733
- Hk2 (hexokinase 2): (TS22, RNA in situ) PMID:14681479
- Acsl3: (TS22, RNA in situ) PMID:14681479
- Bmi1: (TS22, RNA in situ) PMID:14681479; (TS28, western) PMID:9571155
- Mir124a-1 (microRNA 124a-1): (TS28, RT-PCR) PMID:17462994
- Ppt1: (TS22, RNA in situ) PMID:14681479
- Wif1: (TS22, RNA in situ) PMID:14681479
- Rpp14 (ribonuclease P 14 subunit): (TS22, RNA in situ) PMID:14681479
- Sirt7: (TS28, western) PMID:16618798
- Vamp2: (TS22, RNA in situ) PMID:14681479
- Slk: (TS28, northern) PMID:8346215
- Atp6v1a: (TS22, RNA in situ) PMID:14681479
- G3bp1 (G3BP stress granule assembly factor 1): (TS22, RNA in situ) PMID:14681479
- Idh3a: (TS22, RNA in situ) PMID:14681479
- Hsd11b1: (TS22, RNA in situ) PMID:14681479
- Suclg1: (TS22, RNA in situ) PMID:14681479
- Sod1: (TS22, RNA in situ) PMID:14681479; (TS28, RT-PCR) PMID:12466854
- Kitl: (TS22, RNA in situ) PMID:14681479
- Enc1: (TS22, RNA in situ) PMID:14681479
- Tcf21: (TS28, northern) PMID:9545526
- Ckm: (TS22, RNA in situ) PMID:14681479
- Tcf7: (TS22, RNA in situ) PMID:14681479
- Lmo2: (TS22, RNA in situ) PMID:14681479
- Neat1: (TS28, RNA in situ) PMID:21444682; (TS28, RT-PCR) PMID:21444682
- Slc7a1: (TS28, RT-PCR) PMID:9334265
- Nedd1: (TS28, northern) PMID:8157664
- Bach1: (TS22, RNA in situ) PMID:14681479
- Pgam2: (TS22, RNA in situ) PMID:14681479
- Abcc4: (TS22, RNA in situ) PMID:14681479
- Ippk: (TS22, RNA in situ) PMID:14681479
- Pcyt1b: (TS28, RT-PCR) PMID:12842190
- Nars1: (TS22, RNA in situ) PMID:14681479
- Adsl: (TS22, RNA in situ) PMID:14681479
- Nfkb2: (TS26, western) PMID:10195896
- Hes3: (TS22, RNA in situ) PMID:14681479
- Btf3l4: (TS22, RNA in situ) PMID:14681479
- Dnm3: (TS28, RT-PCR) PMID:15885504
- Oat: (TS22, RNA in situ) PMID:14681479
- Pcx: (TS22, RNA in situ) PMID:14681479
- Tmprss6: (TS28, RT-PCR) PMID:12744720
- Anp32a: (TS22, RNA in situ) PMID:14681479
- Tle1: (TS22, RNA in situ) PMID:14681479
- Uchl1: (TS22, RNA in situ) PMID:14681479
- Hikeshi: (TS28, RT-PCR) PMID:16157679
- Lgals9: (TS28, RT-PCR) PMID:9038233
- Ptbp2: (TS22, RNA in situ) PMID:14681479
- Paxbp1 (PAX3 and PAX7 binding protein 1): (TS28, RT-PCR) PMID:12466854; (TS22, RNA in situ) PMID:14681479
- Ube2g2: (TS22, RNA in situ) PMID:14681479
- Angptl1: (TS28, RT-PCR) PMID:17676644
- B130002B16Rik: (TS28, RT-PCR) PMID:23515577
- Hprt1: (TS22, RNA in situ) PMID:14681479
- Hpd: (TS22, RNA in situ) PMID:14681479
- Map3k5: (TS22, RNA in situ) PMID:14681479
- C1ql2: (TS28, RT-PCR) PMID:20525073
- Rnf31: (TS28, RT-PCR) PMID:11345588
- Ndufb10: (TS22, RNA in situ) PMID:14681479
- Ywhag: (TS22, RNA in situ) PMID:14681479
- Dvl2: (TS28, RNase protection) PMID:8887313
- Lhx3: (TS22, RNA in situ) PMID:14681479
- Ghitm (growth hormone inducible transmembrane protein): (TS22, RNA in situ) PMID:14681479; (TS28, northern) PMID:16412389
- Fgf9: (TS22, RNA in situ) PMID:14681479
- Dok2: (TS28, western) PMID:10428862
- Elk3: (TS22, RNA in situ) PMID:14681479
- Homer1: (TS22, RNA in situ) PMID:14681479
- Hsd17b10: (TS22, RNA in situ) PMID:14681479
- Hsf4: (TS28, RT-PCR) PMID:15537664
- Drd2: (TS22, RNA in situ) PMID:14681479
- Fat2: (TS28, RT-PCR) PMID:16059920
- Rtl4: (TS28, RT-PCR) PMID:15716091
- Lig1 (ligase I, DNA, ATP-dependent): (TS22, RNA in situ) PMID:14681479
- Tfe3: (TS28, RT-PCR) PMID:12652657
- L3mbtl1: (TS22, RNA in situ) PMID:14681479
- Akr1b1: (TS22, RNA in situ) PMID:14681479
- Gpx3: (TS22, RNA in situ) PMID:14681479
- Cdh4: (TS22, RNA in situ) PMID:14681479
- Frg1: (TS28, northern) PMID:9166581
- Ifitm5: (TS28, RT-PCR) PMID:18505827
- Atp2a1: (TS28, western) PMID:18488020
- Pde1a: (TS22, RNA in situ) PMID:14681479
- Farsb: (TS22, RNA in situ) PMID:14681479
- Aldh1a2: (TS22, RNA in situ) PMID:14681479
- Negr1: (TS22, RNA in situ) PMID:14681479
- Enkd1: (TS28, RT-PCR) PMID:15537664
- Cox4i1: (TS22, RNA in situ) PMID:14681479
- Mrps6: (TS28, RT-PCR) PMID:12466854
- Cnr1: (TS22, RNA in situ) PMID:14681479
- Acadm: (TS22, RNA in situ) PMID:14681479
- Dppa5a: (TS28, northern) PMID:12787504
- Foxb2: (TS22, RNA in situ) PMID:14681479
- Ctbp1: (TS28, northern) PMID:10567582
- Tcf4 (transcription factor 4): (TS22, RNA in situ) PMID:14681479
- Rbbp4: (TS28, RNase protection) PMID:7503932
- Pax6: (TS22, RNA in situ) PMID:17953485
- Zfp830: (TS28, northern) PMID:15988037
- Cox7c: (TS22, RNA in situ) PMID:14681479
- Map3k7cl: (TS22, RNA in situ) PMID:14681479; (TS28, RT-PCR) PMID:12466854
- Acp2: (TS28, northern) PMID:1506664
- Pdha1: (TS22, RNA in situ) PMID:14681479
- Uqcrh (ubiquinol-cytochrome c reductase hinge protein): (TS22, RNA in situ) PMID:14681479
- Gnb5: (TS27, RT-PCR) PMID:20186915
- Adgrf5: (TS28, RT-PCR) PMID:22837050
- Cpt2: (TS22, RNA in situ) PMID:14681479
- Mdm4: (TS28, northern) PMID:8895579
- Pla2g15: (TS22, RNA in situ) PMID:14681479; (TS28, RT-PCR) PMID:15537664
- Sem1: (TS22, RNA in situ) PMID:14681479
- Pcbp3 (poly(rC) binding protein 3): (TS22, RNA in situ) PMID:14681479
- Acox3: (TS28, northern) PMID:12051830
- Prkcz: (TS22, RNA in situ) PMID:14681479
- Fzd2: (TS22, RNA in situ) PMID:17953485; (TS22, RNA in situ) PMID:14681479
- Galk1: (TS22, RNA in situ) PMID:14681479
- Trp53bp2: (TS22, RNA in situ) PMID:14681479
- Tgm3 (transglutaminase 3, E polypeptide): (TS28, RT-PCR) PMID:15740639
- Clybl: (TS22, RNA in situ) PMID:14681479
- Pex14: (TS22, RNA in situ) PMID:14681479
- Grb2: (TS28, northern) PMID:7689150
- Sos1: (TS28, northern) PMID:1631150
- Mmp8: (TS28, RT-PCR) PMID:9727011
- Npr2: (TS22, RNA in situ) PMID:14681479
- Wtap: (TS28, RT-PCR) PMID:11001926
- Kcnq1: (TS28, RT-PCR) PMID:9584186
- Myo18b (myosin XVIIIb): (TS28, RT-PCR) PMID:12547197
- Ddc: (TS22, RNA in situ) PMID:14681479
- Fgf5: (TS22, RNA in situ) PMID:16123981; (TS22, RNA in situ) PMID:14681479
- Naip4: (TS28, RT-PCR) PMID:11030753
- Ifitm1 (interferon induced transmembrane protein 1): (TS28, RT-PCR) PMID:18505827
- Fhl1: (TS22, RNA in situ) PMID:14681479
- Idh1: (TS22, RNA in situ) PMID:14681479; (TS22, RNA in situ) PMID:17626619
- Nnat: (TS28, northern) PMID:7556909
- Atp5f1c: (TS22, RNA in situ) PMID:14681479
- Atp1a2: (TS22, RNA in situ) PMID:14681479
- Ube2k: (TS22, RNA in situ) PMID:14681479
- Pabpc1: (TS28, RT-PCR) PMID:15630085
- Mapk8ip2 (mitogen-activated protein kinase 8 interacting protein 2): (TS22, RNA in situ) PMID:14681479
- Ddx3y: (TS28, RT-PCR) PMID:12023983
- Ywhae (tyrosine 3-monooxygenase/tryptophan 5-monooxygenase activation protein, epsilon polypeptide): (TS22, RNA in situ) PMID:14681479
- Ezh2: (TS28, northern) PMID:8861097
- Pofut2: (TS22, RNA in situ) PMID:14681479; (TS28, RT-PCR) PMID:20637190
- Atp6v1g1: (TS22, RNA in situ) PMID:14681479
- AY074887: (TS28, western) PMID:16963447; (TS28, RT-PCR) PMID:16963447
- Atp5f1b: (TS22, RNA in situ) PMID:14681479
- Meltf: (TS28, RT-PCR) PMID:15716025
- Sik1: (TS22, RNA in situ) PMID:14681479
- Ntrk2: (TS28, northern) PMID:2555172
- Prdx3: (TS22, RNA in situ) PMID:14681479
- Tnfrsf22: (TS28, RT-PCR) PMID:12102730
- Hadha: (TS22, RNA in situ) PMID:14681479
- Cbfa2t3: (TS28, northern) PMID:10022820
- Ide: (TS22, RNA in situ) PMID:14681479
- Slc22a15: (TS22, RNA in situ) PMID:14681479
- Kif15: (TS22, RNA in situ) PMID:14681479
- Islr2: (TS22, RNA in situ) PMID:14681479
- Efna1: (TS22, RNA in situ) PMID:14681479
- Ndufa6: (TS22, RNA in situ) PMID:14681479
- Papss1: (TS22, RNA in situ) PMID:14681479
- Mars2: (TS22, RNA in situ) PMID:14681479
- Zfhx4: (TS28, RT-PCR) PMID:10873665
- Pole2: (TS22, RNA in situ) PMID:14681479
- Tprg1: (TS28, RT-PCR) PMID:18256694
- Yars1: (TS22, RNA in situ) PMID:14681479
- Zfhx2: (TS28, northern) PMID:16257534
- Ikbkg: (TS26, western) PMID:10195896
- Rela: (TS26, western) PMID:10195896
- Rrm2: (TS22, RNA in situ) PMID:14681479
- Hnrnpk: (TS28, northern) PMID:9185665
- Art1: (TS22, RNA in situ) PMID:14681479
- Vrk2: (TS28, RT-PCR) PMID:12782311
- Mir124a-2 (microRNA 124a-2): (TS28, RT-PCR) PMID:17462994
- Cdk1: (TS22, RNA in situ) PMID:14681479
- Eci2: (TS22, RNA in situ) PMID:14681479
- Eif2s3y: (TS28, RT-PCR) PMID:12023983
- Pde5a: (TS22, RNA in situ) PMID:14681479
- Cxcl2: (TS22, immunohistochemistry) PMID:11444905
- Chaf1b: (TS22, RNA in situ) PMID:14681479
- Ranbp10 (RAN binding protein 10): (TS28, RT-PCR) PMID:15537664
- Trpt1: (TS28, northern) PMID:12051830
- Kcne2: (TS22, RNA in situ) PMID:14681479
- Dusp16: (TS22, RNA in situ) PMID:14681479
- Clca3a1: (TS28, RT-PCR) PMID:11483609
- Bub1: (TS22, RNA in situ) PMID:14681479
- Spo11: (TS28, RT-PCR) PMID:10534401
- Ice2: (TS28, northern) PMID:11297529
- Gfra1: (TS28, western) PMID:15381279
- Fto: (TS28, RT-PCR) PMID:10501967
- Galk2: (TS22, RNA in situ) PMID:14681479
- Eml4: (TS28, RNA in situ) PMID:15226823
- Vrk1 (vaccinia related kinase 1): (TS28, RT-PCR) PMID:12782311
- Chmp4b: (TS28, western) PMID:25698751
- Bmx (BMX non-receptor tyrosine kinase): (TS28, RT-PCR) PMID:9373244
- Dnmt3l: (TS28, northern) PMID:12787504; (TS28, RT-PCR) PMID:11306809; 1 more
- Elf4: (TS22, RNA in situ) PMID:14681479
- Rarb: (TS28, northern) PMID:2544807
- Ahcy: (TS22, RNA in situ) PMID:14681479
- Gnpat: (TS22, RNA in situ) PMID:14681479
- Pln: (TS22, RNA in situ) PMID:14681479
- Sdhb: (TS22, RNA in situ) PMID:14681479
- Picalm: (TS28, western) PMID:25552701
- Spcs1: (TS22, RNA in situ) PMID:14681479
- Pdgfc: (TS22, immunohistochemistry) PMID:11744381
- Dnm3os: (TS28, RT-PCR) PMID:15885504
- Ddx3x: (TS22, RNA in situ) PMID:14681479
- Cdh15: (TS22, RNA in situ) PMID:14681479
- Dbt: (TS22, RNA in situ) PMID:14681479
- Pde4dip (phosphodiesterase 4D interacting protein (myomegalin)): (TS22, RNA in situ) PMID:14681479
- Uqcrc2: (TS22, RNA in situ) PMID:14681479
- Pgk1: (TS22, RNA in situ) PMID:14681479
- Pkm: (TS28, western) PMID:36322626; (TS22, RNA in situ) PMID:14681479
- Atp5pf: (TS22, RNA in situ) PMID:14681479; (TS28, RT-PCR) PMID:12466854
- Synj1: (TS22, RNA in situ) PMID:14681479
- Sema6b: (TS22, RNA in situ) PMID:9361278
- Man1c1: (TS28, northern) PMID:17121831
- Son: (TS28, northern) PMID:9185665; (TS22, RNA in situ) PMID:14681479
- Tars3: (TS22, RNA in situ) PMID:14681479
- Pigp: (TS28, RT-PCR) PMID:12466854
- Cox7b: (TS22, RNA in situ) PMID:14681479
- Ogdh: (TS22, RNA in situ) PMID:14681479
- Cxcl12: (TS22, RNA in situ) PMID:14681479
- Penk: (TS22, RNA in situ) PMID:14681479
- Slc25a28: (TS28, northern) PMID:16511496
- Ube2q1: (TS28, RT-PCR) PMID:23108111
- Ctsk: (TS28, northern) PMID:12652657; (TS28, RT-PCR) PMID:12652657
- Sult2b1: (TS22, RNA in situ) PMID:14681479
- Ak3: (TS22, RNA in situ) PMID:14681479
- Frem1: (TS28, RT-PCR) PMID:17462874
- Agl: (TS22, RNA in situ) PMID:14681479
- Ldb3: (TS22, RNA in situ) PMID:14681479
- Tubb4a: (TS22, RNA in situ) PMID:14681479
- Ifit1: (TS22, RNA in situ) PMID:14681479
- Plpp1: (TS22, RNA in situ) PMID:14681479
- Col4a1: (TS22, RNA in situ) PMID:14681479
- Hmgcs1: (TS22, RNA in situ) PMID:14681479
- Smim11: (TS22, RNA in situ) PMID:14681479; (TS28, RT-PCR) PMID:12466854
- Zpr1: (TS28, northern) PMID:8650580
- Chdh (choline dehydrogenase): (TS22, RNA in situ) PMID:14681479
- Cnot1: (TS22, RNA in situ) PMID:14681479
- Setd7: (TS22, RNA in situ) PMID:14681479
- Magi3: (TS28, RT-PCR) PMID:15652357
- Tardbp: (TS28, western) PMID:20198480
- Rtl3: (TS28, RT-PCR) PMID:15716091
- E2f3: (TS22, RNA in situ) PMID:14681479
- Bin1: (TS28, northern) PMID:8782822
- Itih4: (TS28, RT-PCR) PMID:15939374
- Gas5: (TS22, RNA in situ) PMID:14681479
- Mtmr6: (TS22, RNA in situ) PMID:14681479
- Dctd: (TS22, RNA in situ) PMID:14681479
- Mpg: (TS28, northern) PMID:11062720; (TS28, RT-PCR) PMID:11062720
- Fgfr4: (TS28, RT-PCR) PMID:18186042; (TS22, RNA in situ) PMID:14681479
- Hes6: (TS22, RNA in situ) PMID:14681479
- Pcyt1a: (TS28, RT-PCR) PMID:12842190
- Urod: (TS22, RNA in situ) PMID:14681479
- Tnni3: (TS22, RNA in situ) PMID:14681479
- Por: (TS22, RNA in situ) PMID:14681479
- Siah1b: (TS22, RNA in situ) PMID:14681479
- Nuf2: (TS22, RNA in situ) PMID:14681479
- Ddah2: (TS22, RNA in situ) PMID:14681479
- Mtfr2: (TS28, RT-PCR) PMID:20568109
- Ube4b: (TS22, RNA in situ) PMID:14681479
- Lbr: (TS28, northern) PMID:18621876
- Atp1b4: (TS22, RNA in situ) PMID:14681479
- Ikbkb (inhibitor of kappaB kinase beta): (TS26, western) PMID:10195896
- Dusp22: (TS22, RNA in situ) PMID:14681479
- Wnk1: (TS22, RNA in situ) PMID:14681479
- Phc1: (TS28, western) PMID:9571155
- Mark3: (TS28, northern) PMID:8346215
- Pdgfra: (TS22, RNA in situ) PMID:14681479
- Myh1: (TS28, RT-PCR) PMID:12547197
- Ppp2r5c: (TS28, RT-PCR) PMID:16309881
- Psat1: (TS22, RNA in situ) PMID:14681479
- Akap8: (TS22, RNA in situ) PMID:14681479
- Trp63 (transformation related protein 63): (TS28, RT-PCR) PMID:18256694
- Pskh1: (TS28, RT-PCR) PMID:15537664
- Evi5: (TS28, northern) PMID:9070650
- Ccl27a: (TS28, northern) PMID:10559234
- Zscan21: (TS28, northern) PMID:1284028
- Prodh2 (proline dehydrogenase (oxidase) 2): (TS22, RNA in situ) PMID:14681479
- Tars1: (TS22, RNA in situ) PMID:14681479
- Porcn: (TS28, RT-PCR) PMID:10866835; (TS28, RNase protection) PMID:10866835
- Trim28: (TS28, northern) PMID:8986806
- Dars1: (TS22, RNA in situ) PMID:14681479
- Tek: (TS28, northern) PMID:1282811
- Myf5: (TS22, RNA in situ) PMID:14681479
- Ube3c: (TS22, RNA in situ) PMID:14681479
- Aldh7a1: (TS22, RNA in situ) PMID:14681479
- Dchs1: (TS28, RT-PCR) PMID:16059920
- Sucla2: (TS22, RNA in situ) PMID:14681479
- Krt42: (TS28, northern) PMID:12787504
- Fabp3: (TS28, immunohistochemistry) PMID:7956838; (TS22, RNA in situ) PMID:14681479
- Adat1: (TS22, RNA in situ) PMID:14681479
- Wnt10b (WNT family member 10B): (TS28, northern) PMID:8875992
- Sema5a: (TS28, northern) PMID:8817451
- Prkaca: (TS22, RNA in situ) PMID:14681479
- Traf3: (TS28, northern) PMID:8660894
- Ppm1d: (TS28, RT-PCR) PMID:10756097
- Dux (double homeobox): (TS28, RT-PCR) PMID:17668377
- Man1a: (TS28, northern) PMID:17121831
- Satb1: (TS22, RNA in situ) PMID:14681479
- Tuba1a: (TS28, northern) PMID:3839797
- Ifitm2: (TS28, RT-PCR) PMID:18505827
- Asgr1: (TS28, RT-PCR) PMID:15939374
- Col6a1: (TS28, northern) PMID:17334655; (TS22, RNA in situ) PMID:14681479
- Nudt21 (nudix hydrolase 21): (TS22, RNA in situ) PMID:14681479
- Gpx6: (TS22, RNA in situ) PMID:14681479
- C1galt1: (TS22, RNA in situ) PMID:14681479
- Per2: (TS22, RNA in situ) PMID:14681479
- Nsmce3: (TS28, northern) PMID:14593116
- Syncrip: (TS22, RNA in situ) PMID:14681479
- Slc7a2: (TS28, RT-PCR) PMID:9334265
- Cox7a2l: (TS22, RNA in situ) PMID:14681479
- Brwd1: (TS28, RT-PCR) PMID:12466854; (TS22, RNA in situ) PMID:14681479; 1 more
- Chuk: (TS26, western) PMID:10195896
- Arg2: (TS22, RNA in situ) PMID:14681479
- Mitf: (TS28, RT-PCR) PMID:12652657
- Nbl1 (NBL1, DAN family BMP antagonist): (TS28, RNase protection) PMID:9831647
- Cdkn2d: (TS28, northern) PMID:10498883
- Afg1l: (TS28, RT-PCR) PMID:12079282
- Dusp14 (dual specificity phosphatase 14): (TS22, RNA in situ) PMID:14681479
- Abca8b: (TS22, RNA in situ) PMID:14681479
- Kat5: (TS28, northern) PMID:17517537
- Zeb1: (TS28, northern) PMID:10567582
- Bcl2a1b: (TS22, RNA in situ) PMID:14681479
- Hspa13: (TS28, RT-PCR) PMID:12466854
- B3galt2: (TS22, RNA in situ) PMID:14681479
- Fgf13: (TS22, RNA in situ) PMID:14681479
- Zik1: (TS28, northern) PMID:8910362
- Rps6ka2: (TS28, western) PMID:10430666; (TS22, RNA in situ) PMID:14681479
- Gucy1a1: (TS22, RNA in situ) PMID:14681479
- Gclc: (TS22, RNA in situ) PMID:14681479
- Map4: (TS28, northern) PMID:9626500
- Usp25: (TS28, RT-PCR) PMID:12466854
- Fh1: (TS22, RNA in situ) PMID:14681479
- Ifitm3: (TS28, RT-PCR) PMID:18505827
- Mir370 (microRNA 370): (TS23, RNA in situ) PMID:23399934
- Ppm1k: (TS28, western) PMID:22589535
- Mageh1: (TS22, RNA in situ) PMID:14681479
- U2af1 (U2 small nuclear ribonucleoprotein auxiliary factor (U2AF) 1): (TS28, RT-PCR) PMID:12466854
- Memo1: (TS22, RNA in situ) PMID:14681479
- Abca9: (TS22, RNA in situ) PMID:14681479
- Efna2: (TS22, RNA in situ) PMID:14681479
- Cyp4f13: (TS22, RNA in situ) PMID:14681479
- Sgk3: (TS22, RNA in situ) PMID:14681479
- Clca3a2 (chloride channel accessory 3A2): (TS28, RT-PCR) PMID:11483609
- Apob (apolipoprotein B): (TS28, RNase protection) PMID:10553000
- Cul1: (TS28, western) PMID:10531039
- Col6a2: (TS28, RT-PCR) PMID:12466854
- Ndn: (TS22, RNA in situ) PMID:14681479
- Thrsp: (TS22, RNA in situ) PMID:14681479
- Uck2: (TS22, RNA in situ) PMID:14681479
- Kdm1a: (TS28, northern) PMID:17392792
- Hs3st2: (TS22, RNA in situ) PMID:14681479
- Tk1: (TS22, RNA in situ) PMID:14681479
- Cbr1: (TS22, RNA in situ) PMID:14681479
- Atxn2: (TS28, northern) PMID:9668173; (TS28, RT-PCR) PMID:9668173
- Csl: (TS22, RNA in situ) PMID:14681479
- Mthfd2: (TS22, RNA in situ) PMID:14681479
- Rbfox2: (TS28, northern) PMID:9185665
- Inppl1: (TS22, RNA in situ) PMID:14681479
- Mrpl39: (TS28, RT-PCR) PMID:12466854
- Rars1: (TS22, RNA in situ) PMID:14681479
- Rtl9: (TS28, RT-PCR) PMID:15716091
- Acat2: (TS22, RNA in situ) PMID:14681479
- Ccdc88a: (TS28, western) PMID:15882442

Structure: musculature
Identifier: EMAPA:35577
Parent terms: is a organ system
Child terms with annotated genes: integumental system muscle (25); muscle tissue (1511); eye muscle (177); skeletal musculature (3535); respiratory system muscle (33); abdominal segment muscle (2); craniocervical region muscle (245); thoracic segment muscle (1)
